Set: regulation of developmental growth
Species: Homo sapiens
Database: Harmonizome dataset GO Biological Process Annotations 2025
Description: Any process that modulates the frequency, rate or extent of developmental growth. (Gene Ontology, GO_0048638)
Link: http://amigo.geneontology.org/amigo/term/GO:0048638
Set type: biological process
Association: gene-biological process associations from curated gene annotations
Measurement: association by literature curation

Genes (35):
- ABL1 (ABL proto-oncogene 1, non-receptor tyrosine kinase)
- AGR2 (anterior gradient 2, protein disulphide isomerase family member)
- APOE (apolipoprotein E)
- APP (amyloid beta precursor protein)
- CLASP2 (cytoplasmic linker associated protein 2)
- CTTN (cortactin)
- DLL1 (delta like canonical Notch ligand 1)
- DNM2 (dynamin 2)
- EPPK1 (epiplakin 1)
- FGFR3 (fibroblast growth factor receptor 3)
- GHR (growth hormone receptor)
- GSK3B (glycogen synthase kinase 3 beta)
- INSR (insulin receptor)
- LATS1 (large tumor suppressor kinase 1)
- LATS2 (large tumor suppressor kinase 2)
- LEP (leptin)
- LIN7A (lin-7 cell polarity scaffold A)
- LIN7B (lin-7 cell polarity scaffold B)
- LIN7C (lin-7 cell polarity scaffold C)
- MBD5 (methyl-CpG binding domain protein 5)
- MFSD2A (MFSD2 lysolipid transporter A, lysophospholipid)
- MUSK (muscle associated receptor tyrosine kinase)
- MYCBP2 (MYC binding protein 2)
- NIPBL (NIPBL cohesin loading factor)
- NRCAM (neuronal cell adhesion molecule)
- OLFM1 (olfactomedin 1)
- PDZD11 (PDZ domain containing 11)
- PLCB1 (phospholipase C beta 1)
- SIN3A (SIN3 transcription regulator family member A)
- SIX1 (SIX homeobox 1)
- SIX4 (SIX homeobox 4)
- SOD1 (superoxide dismutase 1)
- SPAAR (small regulatory polypeptide of amino acid response)
- STAT5A (signal transducer and activator of transcription 5A)
- STAT5B (signal transducer and activator of transcription 5B)
